GO term: polyamine transmembrane transporter activity
Species: Xenopus laevis
Database: Gene Ontology annotations
Description: Enables the transfer of polyamines, organic compounds containing two or more amino groups, from one side of a membrane to the other.
Identifier: GO:0015203
Parent terms: is a transmembrane transporter activity
Aspect: molecular function
Evidence codes: IEA electronic annotation

Genes annotated directly (2):
- slc45a4.L (solute carrier family 45 member 4 L homeolog): enables, IEA
- slc45a4.S (solute carrier family 45 member 4 S homeolog): enables, IEA
